Disease: mitochondrial complex III deficiency nuclear type 7
Species: Homo sapiens
Database: Alliance of Genome Resources disease annotations
Description: A mitochondrial complex III deficiency that has material basis in homozygous mutation in the UQCC2 gene on chromosome 6p21.
Identifier: DOID:0080116
Synonyms: MC3DN7
Parent terms: is a mitochondrial complex III deficiency
Evidence codes: IAGP association of genotype and phenotype

Associated genes (1):
- UQCC2 (ubiquinol-cytochrome c reductase complex assembly factor 2): implicated, IAGP
